Organism: Homo sapiens
Source: KEA3, mentha library
Content: binding partners from mentha

Interacting proteins (58):
- ACACA (acetyl-CoA carboxylase alpha)
- ATXN3 (ataxin 3)
- BAD (BCL2 associated agonist of cell death)
- CARHSP1 (calcium regulated heat stable protein 1)
- CCT4 (chaperonin containing TCP1 subunit 4)
- CDC37 (cell division cycle 37, HSP90 cochaperone)
- CDKN1B (cyclin dependent kinase inhibitor 1B)
- CFL1 (cofilin 1)
- CREB1 (cAMP responsive element binding protein 1)
- CREBBP (CREB binding lysine acetyltransferase)
- CSNK2B (casein kinase 2 beta)
- DDAH2 (DDAH family member 2, ADMA-independent)
- DEPTOR (DEP domain containing MTOR interacting protein)
- DLC1 (DLC1 Rho GTPase activating protein)
- EEF2K (eukaryotic elongation factor 2 kinase)
- EIF4B (eukaryotic translation initiation factor 4B)
- EIF4H (eukaryotic translation initiation factor 4H)
- ESR1 (estrogen receptor 1)
- FGFR1 (fibroblast growth factor receptor 1)
- FGFR2 (fibroblast growth factor receptor 2)
- FYN (FYN proto-oncogene, Src family tyrosine kinase)
- GBP2 (guanylate binding protein 2)
- GINS2 (GINS complex subunit 2)
- GRN (granulin precursor)
- GSK3B (glycogen synthase kinase 3 beta)
- HSP90AA1 (heat shock protein 90 alpha family class A member 1)
- HSP90AB1 (heat shock protein 90 alpha family class B member 1)
- IL17RA (interleukin 17 receptor A)
- ILKAP (ILK associated serine/threonine phosphatase)
- IRGC (immunity related GTPase cinema)
- MAPK1 (mitogen-activated protein kinase 1)
- MAPK3 (mitogen-activated protein kinase 3)
- MAPT (microtubule associated protein tau)
- MASTL (microtubule associated serine/threonine kinase like)
- MISP (mitotic spindle positioning)
- MPP1 (MAGUK p55 scaffold protein 1)
- MXD1 (MAX dimerization protein 1)
- NFKBIA (NFKB inhibitor alpha)
- NTRK1 (neurotrophic receptor tyrosine kinase 1)
- PDCD4 (programmed cell death 4)
- PHAX (phosphorylated adaptor for RNA export)
- POLDIP3 (DNA polymerase delta interacting protein 3)
- PPM1G (protein phosphatase, Mg2+/Mn2+ dependent 1G)
- RPS6KA2 (ribosomal protein S6 kinase A2)
- RPS6KA3 (ribosomal protein S6 kinase A3)
- RPTOR (regulatory associated protein of MTOR complex 1)
- SCLT1 (sodium channel and clathrin linker 1)
- SRSF5 (serine and arginine rich splicing factor 5)
- TIMCC (TIM double twin CX3C motif chaperone)
- TLK2 (tousled like kinase 2)
- TOB1 (transducer of ERBB2, 1)
- TSC1 (TSC complex subunit 1)
- TSC2 (TSC complex subunit 2)
- TTK (TTK protein kinase)
- UBE2T (ubiquitin conjugating enzyme E2 T)
- VCP (valosin containing protein)
- YBX1 (Y-box binding protein 1)
- YWHAB (tyrosine 3-monooxygenase/tryptophan 5-monooxygenase activation protein beta)

Kinase: RPS6KA1 (ribosomal protein S6 kinase A1)
